Kinase: MAPKAPK5 (MAPK activated protein kinase 5)
Organism: Homo sapiens
Source: PTMsigDB
Category: kinase substrate sites from in vitro kinase-to-phosphosite screens

Substrates and sites (126):
- AARSD1 (alanyl-tRNA synthetase domain containing 1): S174
- ABCC1 (ATP binding cassette subfamily C member 1 (ABCC1 blood group)): S800
- ABCF1 (ATP binding cassette subfamily F member 1): S595
- AFAP1 (actin filament associated protein 1): S264
- AHNAK (AHNAK nucleoprotein): S93; T4100; T3716
- ALPP (alkaline phosphatase, placental): S114
- ARHGDIA (Rho GDP dissociation inhibitor alpha): T160
- ARID1A (AT-rich interaction domain 1A): S363
- ASS1 (argininosuccinate synthase 1): T219
- ATF2 (activating transcription factor 2): T69; T71
- ATF7 (activating transcription factor 7): T51; T53
- ATP5F1A (ATP synthase F1 subunit alpha): S65
- BCLAF1 (BCL2 associated transcription factor 1): S196
- C2CD5 (C2 calcium dependent domain containing 5): S305
- CAMSAP2 (calmodulin regulated spectrin associated protein family member 2): S1286; S437
- CCDC6 (coiled-coil domain containing 6): S323; S325
- CCDC9 (coiled-coil domain containing 9): T381
- CKB (creatine kinase B): T35
- CLIC1 (CLIC family member 1): S211
- CNOT12 (CCR4-NOT transcription complex subunit 12): S1385
- CNPY2 (canopy FGF signaling regulator 2): S178
- CTNNA1 (catenin alpha 1): T658
- CYCS (cytochrome c, somatic): S48
- DCPS (decapping enzyme, scavenger): S24
- DFFA (DNA fragmentation factor subunit alpha): S28
- DYNC1H1 (dynein cytoplasmic 1 heavy chain 1): S2384
- DYNC1LI1 (dynein cytoplasmic 1 light intermediate chain 1): S516
- EEF1D (eukaryotic translation elongation factor 1 delta): S86
- EIF4A1 (eukaryotic translation initiation factor 4A1): S300; S394
- EPRS1 (glutamyl-prolyl-tRNA synthetase 1): S885
- ETV6 (ETS variant transcription factor 6): S439
- G3BP1 (G3BP stress granule assembly factor 1): S231
- GAB1 (GRB2 associated binding protein 1): S547
- GATAD2A (GATA zinc finger domain containing 2A): S114
- GCN1 (GCN1 activator of EIF2AK4): S2657
- GFPT1 (glutamine--fructose-6-phosphate transaminase 1): S243
- GIGYF2 (GRB10 interacting GYF protein 2): S236
- GNL1 (G protein nucleolar 1): S68
- GYS1 (glycogen synthase 1): S663
- H1-10 (H1.10 linker histone): S2
- H1-2 (H1.2 linker histone, cluster member): S2
- HAX1 (HCLS1 associated protein X-1): S144
- HEXIM1 (HEXIM P-TEFb complex subunit 1): S268
- HIRIP3 (HIRA interacting protein 3): S357
- HNRNPD (heterogeneous nuclear ribonucleoprotein D): T193
- HNRNPH1 (heterogeneous nuclear ribonucleoprotein H1): S23
- HNRNPL (heterogeneous nuclear ribonucleoprotein L): S101
- HSP90B1 (heat shock protein 90 beta family member 1): S447
- HSPA4 (heat shock protein family A (Hsp70) member 4): S76
- HSPA8 (heat shock protein family A (Hsp70) member 8): S362
- HSPB1 (heat shock protein family B (small) member 1): S15
- KHSRP (KH-type splicing regulatory protein): S181
- KPNA2 (karyopherin subunit alpha 2): S55
- KRI1 (KRI1 homolog): S93
- KSR1 (kinase suppressor of ras 1): T267
- KTI12 (KTI12 chromatin associated homolog): S179
- LDHB (lactate dehydrogenase B): S44
- LIMA1 (LIM domain and actin binding 1): S188
- LRPAP1 (LDL receptor related protein associated protein 1): S247
- MACF1 (microtubule actin crosslinking factor 1): S3271; S2362
- MAGED2 (MAGE family member D2): S247
- MAP3K2 (mitogen-activated protein kinase kinase kinase 2): S239
- MAPKAPK5 (MAPK activated protein kinase 5): S212; T182; T214
- MARCKS (myristoylated alanine rich protein kinase C substrate): S26
- MCM5 (minichromosome maintenance complex component 5): S14
- MFAP1 (microfibril associated protein 1): S132; S133
- MISP (mitotic spindle positioning): S400
- MKI67 (marker of proliferation Ki-67): S308
- MYCBP2 (MYC binding protein 2): S3478
- MYO1E (myosin IE): S1002
- NCAPD2 (non-SMC condensin I complex subunit D2): S1330
- NCOA7 (nuclear receptor coactivator 7): S104
- NCOR1 (nuclear receptor corepressor 1): S158
- NDRG3 (NDRG family member 3): S272
- NHERF1 (NHERF family PDZ scaffold protein 1): S280; S290
- NKRF (NFKB repressing factor): S618
- NUCLEOLIN (nucleolin multifunctional protein): S580; S591
- NUF2 (NUF2 component of NDC80 kinetochore complex): S171
- OSTF1 (osteoclast stimulating factor 1): S202
- OXSR1 (oxidative stress responsive kinase 1): S359
- PALLD (palladin, cytoskeletal associated protein): S479
- PARG (poly(ADP-ribose) glycohydrolase): S178
- PARK7 (Parkinsonism associated deglycase): S57
- PARN (poly(A)-specific ribonuclease): S382
- PDCD4 (programmed cell death 4): T93
- PGK1 (phosphoglycerate kinase 1): S387
- PJA2 (praja ring finger ubiquitin ligase 2): S253
- PKM (pyruvate kinase M1/2): S77
- PLIN3 (perilipin 3): S136
- POLR2A (RNA polymerase II subunit A): T1885
- PPP1R11 (protein phosphatase 1 regulatory inhibitor subunit 11): S77
- PPP2R5D (protein phosphatase 2 regulatory subunit B'delta): S566
- PRKRA (protein activator of interferon induced protein kinase EIF2AK2): S18
- PSMC5 (proteasome 26S subunit, ATPase 5): S112
- PSMF1 (proteasome inhibitor subunit 1): S152; S153
- PTK2 (protein tyrosine kinase 2): S677
- PUF60 (poly(U) binding splicing factor 60): S461
- RCN1 (reticulocalbin 1): T76
- RDX (radixin): S533
- RPL4 (ribosomal protein L4): S55
- RPL5 (ribosomal protein L5): S230
- RPS3 (ribosomal protein S3): T221
- SIK2 (salt inducible kinase 2): S587
- SLC7A5 (solute carrier family 7 member 5): S35
- SMC4 (structural maintenance of chromosomes 4): S22
- SNTB1 (syntrophin beta 1): S87
- SUPT16H (SPT16 homolog, facilitates chromatin remodeling subunit): S650
- TACC2 (transforming acidic coiled-coil containing protein 2): S399
- TAOK3 (TAO kinase 3): S324
- TBC1D9B (TBC1 domain family member 9B): S1238
- TBCB (tubulin folding cofactor B): S59
- TJP1 (tight junction protein 1): S1031
- TMX1 (thioredoxin related transmembrane protein 1): S270
- TRAFD1 (TRAF-type zinc finger domain containing 1): S327; S409
- TRAP1 (TNF receptor associated protein 1): S515
- TXLNG (taxilin gamma): S105
- UBE4B (ubiquitination factor E4B): T27
- UBR4 (ubiquitin protein ligase E3 component n-recognin 4): S178
- UBXN7 (UBX domain protein 7): S280
- UCHL3 (ubiquitin C-terminal hydrolase L3): S128
- WASHC2A (WASH complex subunit 2A): S1032
- WNK1 (WNK lysine deficient protein kinase 1): S1785
- WRNIP1 (WRN helicase interacting protein 1): T116
- XRCC6 (X-ray repair cross complementing 6): S477
- ZBTB11 (zinc finger and BTB domain containing 11): S511
- ZC3HC1 (zinc finger C3HC-type containing 1): S357
